TG(22:1(13Z)/20:4(5Z,8Z,11Z,14Z)/20:5(5Z,8Z,11Z,14Z,17Z))
Homo sapiens, Harmonizome dataset HMDB Metabolites of Enzymes

Link: http://www.hmdb.ca/metabolites/HMDB51744
Set type: metabolite
Association: protein-metabolite associations by manual literature curation
Measurement: association by literature curation

Genes (34):
APOA1, APOA4, APOA5, APOB, APOC3, APOE, CD36, CEL, CES1, CETP, CPT1A, CPT1B, CPT2, DGAT1, DGAT2, LIPA, LIPC, LIPE, LIPF, LIPG, LPL, MGLL, MOGAT1, MOGAT2, MOGAT3,
MTTP, P4HB, PLB1, PNLIP, PNLIPRP1, PNLIPRP2, PNPLA3, PNPLA4, SLC27A1
